Organism: Homo sapiens
Source: miEAA, miRWalk GO mature

microRNAs (30):
hsa-miR-124-3p, hsa-miR-125a-5p, hsa-miR-125b-5p, hsa-miR-130b-5p, hsa-miR-149-5p, hsa-miR-15b-5p, hsa-miR-16-5p, hsa-miR-181a-5p, hsa-miR-192-5p, hsa-miR-193b-3p, hsa-miR-21-5p, hsa-miR-215-5p, hsa-miR-23b-3p, hsa-miR-25-3p, hsa-miR-26b-5p, hsa-miR-296-3p, hsa-miR-320a-3p, hsa-miR-34a-5p, hsa-miR-361-5p, hsa-miR-421, hsa-miR-484, hsa-miR-505-5p, hsa-miR-598-3p, hsa-miR-625-5p, hsa-miR-629-3p,
hsa-miR-92a-3p, hsa-miR-92b-3p, hsa-miR-93-3p, hsa-miR-93-5p, hsa-miR-99a-5p

microRNA set: GO0043024 ribosomal small subunit binding
